Blood expression cluster 23: B-cells - Immunoglobulins
Homo sapiens, Human Protein Atlas

Genes (208):
MEF2C, MS4A1, CD22, JCHAIN, COL4A4, TEAD2, KCNIP2, SNTA1, RNF32, NCOA3, NPIPA6, DENND5B, GNA12, FBXO10, CEP295NL, TXLNB, IGHJ1, ENSG00000258529, IGKV5-2, WNT16, BCL7A, GSTZ1, TTC31, INVS, PRDM15,
IGHV3OR16-10, TP63, CD40, BLK, CENPS, GATM, AFF3, UBE2E2, SPAG4, KCNH8, UTS2B, IGHV4-61, IGHV7-81, CD180, EBI3, PARM1, IGKV1-33, RFX5, DNAJC10, IGKV1-5, FARP2, OSBPL10, SELENOF, TGM2, TASOR2,
TOMM34, CCDC6, RECQL4, TRIP13, SETBP1, C11orf24, IGKJ4, CCDC106, GNG7, HTR3A, IGKV1-27, NUDT13, MAP3K14, ADK, FGD2, SHCBP1, IGLV6-57, ICOSLG, TMED8, HPS5, SET, KLK1, IGLV3-25, IGKV6-21, NUBP1,
GNG3, UVRAG, B9D1, BANK1, IGHV5-10-1, LTBP3, TTC7A, NIPA2, COBLL1, CLIC4, IGLV4-60, BCL2L2-PABPN1, KLHL14, GATD1, IGLV7-43, ANK1, IGLJ5, BTBD18, IGKJ2, DYRK4, IGLV3-1, CLNK, FCRL5, RUBCNL, VAV2,
APOD, CDK14, JUP, EAF2, CD19, POU2AF1, FSD1L, IGHV3-38, AICDA, TRAK1, ENSG00000285947, EBF1, PTPRO, ZNF532, IGHV2-5, TTC21A, ARL4D, SCAI, DRAM2, NPIPB6, SMC6, MAP2, IGHJ6, IGLL5, IGKV3D-20,
IGKV1-37, PLPP3, QRSL1, CLCN6, FAABTP, H4C13, ILDR1, IGKV1D-33, TLR10, IGKV3-11, ANKLE1, SH2B1, IGHD3-9, CNNM4, TBC1D9, IGLC7, IGKV1D-12, DOP1B, SYT17, IGHV1-58, EPB41L2, TNFRSF17, KLF8, IGLV3-16, IGHV3-64D,
OPA1, SIGLEC6, NPIPA9, ASPHD2, PPP1R14A, SNX2, IGHV3-30, CIAO2A, SSBP4, CCDC32, PRKCE, ARHGAP17, IGHV3-11, IGKV1D-16, SEMA4B, HYLS1, HLA-DOA, C20orf96, PIERCE2, IGKV2D-29, IGHV3-33, MCM5, ARHGAP24, KCNN3, SEL1L3,
USP6NL, NUP88, MOB3B, ZCCHC10, IRF4, IGHV3-7, KMO, IGKV1D-13, IGHV1-69, CCDC138, CD79B, H1-5, IGKJ3, IGKV1D-8, GPRC5D, IGLV7-46, ZNF785, SQLE, KBTBD8, GRK3, OLFML1, IGKJ5, GANC, MRM1, EHD3,
HTRA2, SNX29, TRIM38, BTN2A2, PNOC, ABCB9, RB1, FCRLA
